histone mRNA catabolic process
Mus musculus, Gene Ontology annotations

The chemical reactions and pathways resulting in the breakdown of histone messenger RNA (mRNA).

Identifier: GO:0071044
Parent terms: is a nuclear-transcribed mRNA catabolic process; is a histone mRNA metabolic process
Child terms with annotated genes: nuclear histone mRNA catabolic process (1)
Aspect: biological process
Evidence codes: IBA biological aspect of ancestor; IEA electronic annotation; ISO sequence orthology; ISS sequence or structural similarity

Genes annotated directly (3):
- Tent4b (terminal nucleotidyltransferase 4B): involved in, ISS; ISO
- Xrn1 (5'-3' exoribonuclease 1): involved in, ISS; ISO
- Exosc10 (exosome component 10): involved in, ISS; IBA; IEA; ISO

Genes annotated directly: involved in, ISS; IEA; ISO (7):
Atm, Dcp2, Exosc4, Lsm1, Mtpap, Tent2, Upf1

Shown not to apply (4):
- Eri1 (exoribonuclease 1): involved in, ISS
- Tut7 (terminal uridylyl transferase 7): involved in, ISS
- Tut4 (terminal uridylyl transferase 4): involved in, ISS
- Tut1 (terminal uridylyl transferase 1, U6 snRNA-specific): involved in, ISS

Further genes annotated to more specific terms (1):
Ssb
